# Metatarsal osteolysis

Organism: Homo sapiens
Source: Human Phenotype Ontology gene annotations

Osteolysis involving metatarsal bones.

Genes with this phenotype in their diseases (2):
- MMP2 (matrix metallopeptidase 2): multicentric osteolysis, nodulosis, and arthropathy (OMIM:259600, 1/1)
- MAFB (MAF bZIP transcription factor B): multicentric carpo-tarsal osteolysis with or without nephropathy (OMIM:166300)

Identifier: HP:0001473
Synonyms: Osteolysis involving metatarsal bones
Parent terms: is a Abnormal metatarsal morphology; is a Osteolysis involving bones of the feet
